Gene set: intracellular membrane-bounded organelle (part 2 of 3)
Species: Homo sapiens
Database: Harmonizome dataset GO Cellular Component Annotations 2015
Description: Organized structure of distinctive morphology and function, bounded by a single or double lipid bilayer membrane and occurring within the cell. Includes the nucleus, mitochondria, plastids, vacuoles, and vesicles. Excludes the plasma membrane. (Gene Ontology, GO_0043231)
Link: http://amigo.geneontology.org/amigo/term/GO:0043231
Set type: cellular component

Genes, continued:
ELOA2, GPX4, RNF187, CSNK2B, NXT2, TSPYL6, NXF3, LRP6, ZNF808, TMCO6, ZNF256, RPS6KL1, DCLRE1B, ING5, ZNF627, AKT1, TMEM160, MARS1, ERBB2, RAD1, APOO, IRAK1BP1, ELF2, GRAP2, PRCC,
SNX10, SZT2, CIC, SPANXC, MAGEE1, KLF11, SPC25, BCL2L10, SUCLG1, SYT7, ATP7A, USF2, H2AC20, ZNF57, CHD1, ZNF646, CALML6, CDKN1B, DNAJC19, MBNL3, NDUFA12, VIPAS39, SYT9, ATP8B1, PARP10,
TMEM198, CLK3, LAMP2, GLIS1, ADRB2, SKIDA1, SNRNP25, PSMA6, ALDOC, UBE4B, RBM19, SIX5, NOM1, GZMA, DAO, HOXC9, IZUMO4, SP5, FLNA, DNAJC17, MCM3AP, FAM107A, CHTOP, TRADD, BCL11B,
SLC25A26, PRICKLE1, PSMD13, POMGNT2, FASTK, ZBED4, ZC3H7A, ATP2B3, ZNF283, FBXL21P, HSPB2, KGD4, MICAL2, TKFC, SACM1L, FOXO3, TFCP2L1, PIM1, AZU1, ATP5PB, PARD6A, FOXD4L6, MGARP, NPY, LRRK2,
DNAJC4, FGD3, NUBP2, LPCAT2, ATAD5, VRK3, ADCY1, NPEPL1, ZNF287, DMRTA1, GPC1, SF3B5, GEMIN2, GARS1, HES7, BHLHE40, INPP5B, PAXBP1, MEGF8, ZNF438, NT5DC3, PRRC1, OSR2, EPS15, ANP32E,
ZEB1, CCNY, RPS6KA4, ITSN1, TGFB3, PIEZO1, HOXB9, ENOPH1, STAG3, PRKAA1, KIAA0319, PTK2, STK3, AMACR, AGPS, ZNF37A, PPP2R2B, PEX2, HOXA5, PKDCC, PRSS16, IRF3, PLA2G3, SEMA4F, CEP85,
CAPS, RBM34, RARG, ZNF860, GLIS3, NCAPD3, ZFPL1, ZDHHC2, GLCE, RER1, TRAK2, TREX2, ATP5F1A, TUSC2, DLC1, BRSK2, ING3, M6PR, NISCH, MYSM1, LCORL, WDTC1, RAB33B, SOX2, TIMM44,
OAS2, MSANTD4, RAB43, PLCZ1, TMEM168, TNNI2, DAZ1, MARCHF2, PNKP, BIRC6, RGS9, APBB2, ZNF558, YY2, NUCB1, SRP54, NFATC3, PPP2R3C, NACA2, CAMK2A, DYNLL2, STN1, MAU2, SEL1L3, SEPTIN6,
DKC1, ZNF625, PHC1, OAZ2, PTK6, BEX3, MUL1, SLC38A9, PDE4DIP, IFRD1, TNP2, SERBP1, ZNF335, NCF2, GRIN2B, SIAH3, FGF13, MOSPD1, SNX18, WDFY3, DHCR7, WFS1, C2CD4A, INSIG1, HMGN2,
MAP3K7CL, ANXA7, SNAI3, LITAF, USP6, IP6K2, SNX11, HERC1, DBX2, DBX1, KMT5A, SLC39A14, SLC38A10, CD79A, PAX2, OGDH, MAP2K4, LARGE1, HUS1, EIF2S1, RPL13A, FBXO38, HSD3B2, EXT1, MXD1,
MAGI2, DDX4, NLE1, KCNE2, STON2, DNASE1L2, SPINK5, ZNF763, MAP2K1, DAB2IP, HDAC1, ZNF774, ULK1, TIPRL, VANGL2, GSTM3, ZSWIM7, AP3S2, KAT14, TMEM117, SERPINF1, CLGN, FASTKD5, NAP1L4, NPHS2,
CLIC3, EME1, NRP1, ZC3H14, PITRM1, CAPN2, ACAD9, AR, ZNF213, LIMS2, UROS, MSGN1, SCP2, PXMP2, MAPK8IP1, RPL27, CYP11A1, ACSBG1, TAP1, ZNF112, H2BC5, SGK1, PAN2, PPIL2, CSDC2,
SETSIP, ZNF263, ZNF773, SOD2, NEDD9, SNRNP70, RAB24, IRX1, NDUFS8, PCK2, YIF1A, NECTIN1, MKNK2, PRPF31, SELENOM, OAS3, SMAD5, PFDN2, SWAP70, UBXN2A, PTPN23, CSTF3, NUDT13, FNBP1L, PYURF,
PSTK, DRD1, CYP2A6, ZBTB44, MAN1A2, MAPK4, DNAJB9, YRDC, ACOT7, PARK7, TRA2A, MIS18A, ESCO2, CELF3, ZNF510, UBOX5, KIF2C, NUP35, MCM2, ELF1, FCHO1, RTL10, CDC42, NHLH2, TXNL1,
RFX7, IGF2BP3, MAPK6, STEAP1, SPC24, NABP1, ZNF569, PDCD11, NGF, C14orf119, MACROD2, ZNF577, TRMT2B, ZNF669, GJA1, DUSP9, CDK5RAP2, NTAQ1, PIK3R4, CIDEA, CFAP45, TCP10L, SLC25A3, PIDD1, UNC93B1,
FKBP2, ARID5B, ZNF519, EEF1E1, RELB, ZNF385D, PARP2, AVPR1A, ZNF513, SSBP1, PIAS3, UGT2B17, SLC16A13, CTBP1, PRORP, TFRC, ERGIC2, MAPKAPK2, CELF6, FAM9C, PEBP1, UQCC5, NFS1, GABARAPL2, CCNE1,
IGF2BP1, SNAPC2, USP6NL, ZMAT1, GTF3C1, PRDX3, DNAJA1, MAGEA10, IGFN1, NKX3-1, OR2A4, PKMYT1, YARS1, ZNF180, PCGF6, PSMB7, SOX13, IRF2BPL, TPRX1, ZNF496, VPS33B, TBX22, NCF4, PRG2, STMN3,
TH, UCKL1, SAR1A, SLC7A6OS, RIPPLY3, FA2H, ACTN4, RPS3A, ZFAT, CMIP, THAP12, RSPO1, LHCGR, YWHAZ, CES2, QSOX1, XRCC5, PMCH, IPMK, NDUFAF4, TLE6, ALKBH2, HCFC1, RPAP2, PC,
CLN6, INPP4B, FOXB1, CTSG, ANO7, COMMD8, LAMTOR1, CDS2, DIP2A, ZFP37, PATZ1, ZNF521, ZKSCAN8, ILF2, ZNF439, NEK1, HECW2, IPO9, APH1B, RAB5B, SPANXD, ZNF234, HUWE1, CHMP5, PAX5,
CIMIP2C, ZFP64, HNRNPH3, NEIL2, DYNLT3, GCKR, FAM3C, RGS2, CNTNAP2, VAX2, TOPBP1, ALOX15B, CSRP1, TAF8, COG3, ARHGAP22, TBL1XR1, BCL2L13, IL16, KIF1B, ZNF114, OGA, RACGAP1, PEX7, DHTKD1,
FLOT2, TTBK1, SNX8, ZNF3, SNX13, IKZF3, DCAF8, BPTF, PRKCI, ZNF324B, AKAP6, PPP2R5A, CLU, ZNF695, HOXA6, NSD2, PHIP, PNPLA6, AGBL4, SNAI1, STEAP1B, GBP4, TXNDC11, RBMY1A1, COX10,
SCG5, RCOR1, TSN, PHTF2, DLAT, PRDM7, SFN, SORT1, AHCTF1, DUSP21, PKP1, SYT1, MMADHC, SNX16, FRK, SEPTIN5, MIOS, SIRT2, PAWR, USP17L5, CSNK2A1, ZNF48, HMGA1, ZBTB49, FPR1,
MS4A2, COL1A1, GNPAT, ZBTB35, ARIH2, FABP4, ABTB2, DPH3, POU3F2, GNB5, PLA2G12A, CREG2, NFX1, FUS, IFT20, SPO11, CDK4, SOX8, HMGB4, SV2A, SLC2A8, ZNF721, MAZ, RPUSD4, POU6F2,
DMAP1, GSDMC, PARP4, VCAN, PITPNM2, GGNBP2, CTSL, C11orf24, CNBP, ZNF664, CASP14, FAM53A, DNAJC2, KCTD5, NFATC1, STARD3, KCTD1, SERTAD2, DGLUCY, BRMS1, VRK2, THOC7, ATP6V1G2, MIS12, E2F6,
ARHGAP44, GCNT1, DENND4C, ABCA6, ZNF572, JAZF1, AKAP3, RPSA, RPS4Y1, IGF2BP2, SAGE1, TRIM21, ADO, PACSIN1, CYP17A1, PKNOX2, ZNF284, CDKL2, PLAT, KCNG1, TMEM59, PDC, CAND2, TGFBR1, RAB21,
ZNF362, FOXF2, CDKAL1, DAZL, ZNF354B, DOT1L, TRIOBP, FASTKD2, TRIM69, ACOX3, SCAND3, PAX9, TELO2, AFTPH, ZNF76, KAT6B, ZMYM6, IRF5, CACNA2D1, GIPC1, EXOSC1, FZD8, CCNL1, PTAFR, B3GNT1,
USP44, GJB2, TGS1, CEP68, ACSM6, CEBPZ, ZBTB3, PTEN, GRSF1, MPV17L, PBXIP1, ZNF219, ZNF891, NCK1, COXFA4L3, ABHD5, PPM1M, PAX6, HAO1, AMBRA1, RBM42, RNF138, STOX1, KLHL12, SLU7,
ZNF395, RGCC, PMAIP1, ZNHIT1, FRG2, HOXB1, VTI1A, SYT2, LMO2, IRF1, HIRIP3, FAM32A, COPS3, LEPROT, PGD, GCH1, CASQ1, NEK3, RGS17, ATP7B, PHF8, LOXL2, CTSO, PPTC7, PDCD10,
BTK, SLC25A17, MIER3, MUM1, TAL1, IKBKE, ODF2, ADCK2, RNF114, THEM4, IRF7, SAMSN1, TSC22D4, IREB2, MAB21L2, TRIM68, CRYGC, ZNF107, SYT13, DHX38, ITM2B, REXO4, SLC15A3, SRP68, NAP1L2,
ATXN3, BTG1, DLX3, NREP, PPARGC1A, PHTF1, ALKBH4, CLK4, GRHL1, STX7, MRPL12, SURF2, UIMC1, USP18, SLC9A1, ZNF836, BRWD1, CAPN3, STARD7, CAPN11, GAA, SRRT, SH3TC2, GRHL3, MON2,
RSBN1, ATG14, MFN1, ACOT4, DHX30, SENP1, HDHD3, ZDHHC3, TEF, GRINA, TCF20, PRDM16, PHLPP1, MVB12A, C16orf46, AGO2, ARC, KRT8, HCCS, AVL9, TXNRD3, UGT2B10, REST, GRK5, MTFR1,
COL4A2, MRPS5, SEMA3B, DNAJC1, SPMAP2, PEX1, PRKAB1, RNMT, PDIA5, PLA2G5, KCNJ11, COMMD1, NOL6, ZDHHC22, DMRTA2, XPO7, RALGAPA1, ZBTB5, ATP10B, SEC16A, TMC8, ZNF32, RNF144A, UBTFL1, SREBF1,
IER3IP1, DENND1C, GPAT3, HELLS, ZPBP, RAP1A, DDX6, TMTC1, GPD1, STX10, LAX1, EVA1A, SCAMP1, PLEKHF1, GBP2, HIPK3, PSMD9, SAMD9L, APTX, JDP2, MDN1, TNNC1, EMP2, SSX7, GNAI3,
PPP1R3B, NFE2, NDUFB7, ZKSCAN1, PPP3CA, ABCE1, LRWD1, ZEB2, GNPTAB, ZNF431, SPATA31F1, UMOD, ZNF92, DNAJC9, LONP2, PRKCD, PTPA, PSMB5, H2BC17, CLDN8, CYP8B1, HINFP, EIF5, TMEM9, AVP,
RECQL5, SPAG8, GFER, VAMP2, NOS1, STK16, PHEX, NUF2, PBX1, RCOR2, FEZF1, NCAPD2, KDM6A, CDCA7L, KLK11, DEFA5, PSMF1, CENPN, HOXB2, UFM1, LGALS1, SH3GLB2, FFAR4, ZNF292, TATDN3,
ATF6B, ANLN, ACSM2A, RFX8, TSPO2, ACP5, MAP2K7, IDE, BRD8, TLR7, BCKDHA, IFT57, STK39, UHMK1, RRAGC, MPC2, NKX6-2, CHFR, ACADS, ZSCAN23, MPPE1, APBB1, RPS6KA2, PEX14, TPT1,
GZMH, ZNF782, GLIPR1L1, ZNF391, TSKS, ALG1, TFE3, BATF, GBX2, HMGCR, LARP1B, RBM47, ST18, NDUFA9, SALL3, S100A6, EN2, IVD, VSX1, TMEM98, GSTK1, APEX2, ZNF790, RBBP8, TCFL5,
BFSP1, ZNF134, BCKDHB, SURF4, VPS35, NPTX1, TAFA1, RHPN2, CDCA7, SORL1, PKM, TAF11, ZNF155, RPS6KA1, URB2, FOXB2, PLA2G2A, GPER1, ALB, MVK, CSNK1G1, CTH, PBX3, KIF22, UPF1,
CCDC91, XAF1, TES, PARD6B, PIK3CG, FBXO8, RAB42, DCT, SYNPO2, PLAGL1, ATXN2, RERG, SPMIP6, STK11, DBT, COG1, FGF10, DYNAP, NCOA3, STIM1, KARS1, KLF15, SRSF11, DAP3, SCGB1A1,
RAB32, ACP2, TRIM35, NUAK1, SCMH1, STAT3, PMS1, ABI1, SWSAP1, AHCY, TAT, ZMYM4, WAC, MIER2, HMX1, GOLPH3, GOLM2, RAD17, PRKX, RPS18, ATP11C, EHD4, ZFP62, RIOX1, RGS22,
KDM5A, FOXD4, PSMC3IP, BICD2, IFI30, KIN, ETV3L, STRAP, ECHS1, HEYL, ZNF552, APC2, ZNF697, SP140L, NUFIP2, ZSCAN21, LPXN, NR2F6, MALL, TUB, VPS37B, ZNF613, VPS18, TGIF2LY, ZBTB47,
ASPSCR1, FOXR2, FAM193B, WIPI1, SOST, LDHAL6B, SNAPC5, KDM1A, FUT7, SLC25A19, AARS2, PARP14, ARSA, BUD31, IFI27, ZNF587B, CRHR2, RAD54L2, SLC2A4, CINP, CTCFL, NDUFS4, ATM, H2BC14, MDGA1,
ZNF792, REXO2, BTBD7, RPL10, POMP, XPO1, KRR1, TESC, CHIC2, CXADR, TMEM192, SIAH1, UTY, POLR2I, CIRSR, RAB17, ZNF597, STX1B, CHD3, PRMT1, SAFB2, USP25, ALDOA, FXN, FOXC1,
RPN1, AXIN2, DNAJC27, DUSP3, TDRD9, HIPK4, ZNF250, MRPS22, ATP8B4, ZNF419, MT1G, DISP3, B2M, BARHL1, SMPX, LSM3, PIK3R1, TPPP, FOXA2, TMEM150C, PCSK1N, PRKCA, CDK6, PRDM4, EIF2S2,
LIPA, WWOX, ZNF740, ADAD1, NUDT12, PRCP, BARD1, RAB38, LBX1, SYT11, FOXD4L1, ACOXL, ANXA4, PDS5B, DMBX1, AKT2, GLB1L3, FAM20A, ABCA5, SYP, MARCHF8, SARS2, GLG1, FANCC, FYN,
TNPO3, CBFB, SLC30A6, AFF3, MRPS23, CACNA1S, EEF1A2, TGFB1, PPIB, ZPR1, CALCRL, CARTPT, ZNF835, COPB1, ZNF71, ELAVL1, HNRNPF, MLLT6, NSMCE3, CXXC1, TAF5, ZNF736, SLC7A5, ECH1, METTL22,
MAOA, ETNPPL, HYLS1, ATOH1, DFFB, RNF32, RSRC1, SUPT16H, ZDHHC13, SLC35B2, CCDC59, RAB18, CISD2, H4C7, LRRK1, CYTH2, MME, FILIP1L, CBX3, PKN2, EIF1AD, CDC14A, VGLL3, PPP1R15A, EHMT1,
IFI35, SRGAP2, RPL10L, FBXO7, ESR1, SMNDC1, SH2B1, GBA2, HSPB1, ZNF296, ZNF28, SUCO, PIP, CDC27, SYCP2, OLIG3, GKAP1, HNRNPH2, IRX4, MMD, TSHZ2, ZNF414, KRT14, KCNA1, ZNF629,
EEF2, DEF6, MAPK15, BDKRB1, DNAJB8, THOC3, AKAP1, ACBD3, DVL1, ARFGEF1, NFATC4, CSTF1, CATIP, RBMS2, SUZ12, DUSP22, CD34, SCYL1, CDC25C, PTPN18, MED30, CLEC2D, ASPH, DCX, IMMP1L,
ZSCAN30, RNF168, PCSK2, USP17L12, HNRNPL, SFXN1, POU3F1, DHX32, ERCC3, CLPX, CHST2, APC, PSMD14, SLF2, KLF10, ZNF444, COPS4, MKI67, CELF1, YY1, POLD1, ODAM, COX7C, ZNF454, CTSB,
RET, SPIN2B, JPT1, NGB, AGA, CARD8, CRTAP, B9D2, ATP10D, CBX6, ATP6V0D2, MALT1, ZNF708, SGK2, HTR4, SIK2, POU2F3, MCC, SMAD6, KDM4B, TEKT3, CTSD, ZNF25, KLF3, ANKRD33,
LIN28A, WBP11, SMC5, CUX1, AFG3L2, ORC4, RPL13, CHD1L, SLC25A25, CILK1, SCML2, BEX4, ZNF600, F2RL1, ZNF500, ITGB5, PPP6R2, CLCC1, ARHGDIB, S100A13, KLF2, LDHC, USP17L19, UQCRFS1, CSRNP3,
POLR2C, CUL5, TXNDC8, OGFR, PEX19, HAND1, HNRNPUL2, POU5F1B, TM9SF2, TP53BP1, ALG12, LBX2, MAEL, CSPG5, RMDN2, HARBI1, ZNF883, ZNF320, NEU4, HNRNPLL, POP7, UCP1, PET100, BAZ2B, COA3,
AIMP1, NEUROG1, PEX16, GTPBP10, GABPB1, APPL1, HLA-F, YAF2, OCIAD2, GARIN3, ZBTB42, CTDSPL, MAX, MAPRE1, TTLL5, ZNF10, TBC1D15, RGMB, USP49, ZNF540, FUT8, HNRNPCL2, MVB12B, DGKI, ZNF333,
PVALB, GPRASP3, NOL3, DPEP1, STING1, PFDN4, UBP1, ZSCAN31, SPTLC2, GLYR1, NPC1, NTRK2, ZFYVE1, DENND6A, SMAD1, DYRK4, ALAS2, BPNT2, ZNF302, PREB, TARBP1, DDX42, ADCK5, CCNG1, CCNL2,
HSPA2, ZNF80, IFT38, KSR1, KLHDC10, ZNF221, ATXN7, MRPL9, WIPF1, VAMP8, CHMP1A, ACSBG2, ZNF705G, TJP3, RGS6, EXOSC9, CHAT, ASPA, SLC6A17, ZNF236, GADD45G, ACADSB, HSP90AB1, LDB2, GEM,
CLTC, TNR, NOVA2, USP4, KDM5C, PSMB4, DECR1, EP300, SDHAF1, BACH2, GNL1, SQSTM1, ARHGAP4, SIAH2, RHOXF1, CAV2, CREB3, NAMPT, STX17, PLCH1, PEX10, MAK16, NEU1, GASK1B, PNRC1,
RABEPK, ZBTB20, ZNF667, CCDC106, OCIAD1, UBE2J2, GTF3A, RAB1B, PKD2, OSBPL11, MCAT, ZNF354A, P2RY13, ZNF594, PQBP1, ZNF764, TEKT4, CKAP4, H2AC6, WDR77, NF1, HSPB3, PCSK9, ZSCAN10, PKN3,
UTF1, PRIMPOL, LYZL4, BCL9L, NKX2-8, SLC35G2, ILF3, RPP25L, ZNF555, PLCB4, SPACDR, CENPC, ALAD, LATS2, AFF4, CHMP4B, RFC5, SYT8, MTARC1, SYCP1, FHOD1, ZNF14, CASQ2, ATF7, ZNF135,
GEMIN5, UBD, MRPS9, SLC25A4, NANOG, ZSCAN18, NAIF1, REEP2, CAPG, DPPA2, LOX, RPRD1B, GABPB2, BSN, RETN, ZFX, CIAO2B, TBX4, TOX, CTC1, RRAGA, HTRA2, ZNF571, ETS1, NHERF2,
PAPOLA, MOCS1, ZNF251, UBA7, ALKBH8, PIK3C2A, ATP2A3, SNX6, PDPK1, CKMT2, SKOR1, CDKN2C, CERKL, RABGAP1L, RAB9A, IFI16, CSE1L, ZFP69, SPDL1, HOXD4, BIVM, PCGF5, ZNF100, SIRT6, HPS6,
CRAT, CSKMT, DYNLT1, CERS6, ZNF2, MYO5A, DUX4L4, TCF3, RLF, PPP5C, NDUFAF6, TOP2A, ANXA2, ERF, THRA, TBL1X, FKBP4, LAMTOR2, IKZF2, PEX6, SSH3, POGK, CRABP2, TOP3B, DNER,
CEBPD, ZNF875, GATA5, CIRBP, TMED5, ZNF644, ZFP92, XRN1, ACER2, OSR1, ATP1A1, ABCD3, USP16, NEUROD1, MYO5B, EXOSC10, TPRG1L, OFD1, TMX1, STK31, EWSR1, NCOA2, TCF21, RGS7, CORO1A,
CISD3, ABHD11, ISCU, ZNF486, ARAP1, AP3D1, VPS4B, TRAK1, RBSN, GTF2F2, FUT1, SOX1, ZNF614, HGS, ZFP36L1, FAR2, UBE2B, ATIC, RMND1, IRAK1, ZNF573, ZNF84, SOX3, HSF2, TLX3,
HIP1R, PRXL2B, PDCD6IP, FBXL3, TFF3, STC1, KANK2, EPB41L5, RIPPLY2, CA4, DUXA, ENC1, NDUFA11, MCFD2, ZSCAN20, GPC6, TUBB, EEF1A1, POSTN, VPS33A, TSR2, F2R, THBS4, FNDC3A, OPA3,
DNAJB5, AP1AR, SDCBP, HIF1A, CYP2E1, MIMS1, HADH, CLSTN1, NIPBL, STH, DLX1, FDXR, TBR1, MORN3, KDM2A, MORC1, SPOPL, ZSCAN1, HNRNPUL1, DHX9, ARG2, HNRNPAB, ACTR5, RNPC3, FIGNL1,
PDIA6, MRAP2, CAV1, POLR2B, ADNP, MAGED1, ATP5PD, EBP, VASH1, RPL10A, UGT1A8, RFX5, ASTL, SART1, PXDN, C1orf174, HOXB4, ABCA12, FGB, SPAG16, CALCOCO2, SETD1A, LAMP1, INIP, CDX4,
BNIP1, UGT2B11, IKZF1, TOP3A, COX17, PATE4, TRAF7, CDIPT, GPRC5C, PLGRKT, IARS2, SLC18A2, HOXD9, LAMTOR4, UBAP1, ZBTB8B, KLHDC2, ZBTB22, APOC1, BMAL2, ATP2B2, DCLRE1C, SERTAD4, NME4, ACOD1,
FOXN3, DDRGK1, FOXN4, GOLGA5, KNTC1, EIF2AK2, ZNF599, FUNDC2, IRF2BP1, ACO2, FGF14, HABP4, ESD, ZXDC, CD1E, ASCL4, TIMM50, KPNA1, HCRT, AGPAT5, HOXB7, SWI5, BAX, MRPL42, MDH1,
MAF1, THAP1, CASP9, DLG4, NDOR1, RRP8, MT1X, SENP7, KRT13, DCXR, HES6, FOXF1, CDC20, USP40, PDE2A, MCM9, CDK5, SCOC, SEC23A, ZSCAN29, SIX2, OPALIN, ARF6, TWIST1, ZNF878,
NT5C, FUT2, PTPN2, AHNAK2, POLDIP2, SEPSECS, DNAAF4, HSCB, ZNF578, ZMYND15, ABCA4, ZNF705D, NRROS, STAM2, NR0B2, SLC38A11, MASTL, FDPS, MAN2A1, YBEY, DNAJB2, ZNF257, NOTCH4, ERGIC3, KLF17,
USP10, RHO, SLC37A4, SPIC, SRFBP1, ANP32A, LDLR, SMIM14, MAPKAP1, CYP11B2, PROX1, KAT8, TXNDC5, TUSC3, TRIB3, FASN, MINPP1, CYP27B1, EIF3A, CBFA2T3, PTGES2, RAI1, BATF2, GBX1, KNL1,
DERA, CUTC, CRAMP1, RRS1, RNF17, LDOC1, FOSL2, SPATA31H1, XRRA1, CREB3L2, LHX2, BKGD, PINK1, MICU2, CTLA4, UTP3, PPIL4, GRPEL2, TMEM89, SLC25A27, PMPCA, ELOA, CAMK1, POLR2G, NANOS3,
ABCG1, ZNF440, WASHC5, RPL4, H2BC11, UCHL5, COG7, ZNF331, MTA1, HDGFL2, FGA, CSNK1A1L, CRISPLD2, STK36, SMARCA2, CDT1, TRIT1, TERF2IP, VCAM1, MR1, GET3, CD164, FGFR4, RAMP3, GRIK4,
UGT2B15, STUB1, CASP12, MACROD1, OXSM, NEK9, ZNF41, POLR3H, RHOXF2, CHAF1B, GOPC, ANKRD13A, PASK, DLGAP5, SIRT1, ZFYVE16, EDN1, RPS25, WDFY1, RELA, DNTTIP2, ARGFX, STXBP2, TBP, NRSN1,
INO80D, CATSPER3, UGT2A3, MLEC, COX6C, TEFM, COMMD9, NOTCH1, DENND1A, JMY, KIF16B, ASB10, AZIN1, TNRC18, ACSL4, ZNF559, SP100, EGR1, NEDD4, ABCC12, ZNF517, KDELR1, PPP1CA, SCAI, LYRM2,
WASHC2C, KCTD13, GPR143, SRSF4, RAB11FIP1, ATXN1, ID1, CYP2C19, SCAF1, TMBIM1, MKNK1, SPRY4, THYN1, BGN, IKBKG, FPGS, FUBP1, EOMES, TFAP2C, GSTP1, RGS14, SECTM1, NUPR1, SLC2A4RG, RP2,
TTC19, RBL1, TUBA3E, RAB4A, CLASRP, RDH14, SPAG9, CHST6, IDH3B, TRDMT1, PCSK6, CST11, SP9, CNST, RAMAC, PDE9A, AKAP8, SPIB, DCP1A, COQ9, USP37, CBX5, CALR, CABP2, NKX2-4,
ZNF90, NME1, CYP2D6, ERCC6L2, UPF3A, GRM1, HAUS2, ZNF514, ZNF530, HNRNPA0, TRDN, GPAT2, MRPL47, TRIP13, ZNF561, PSMA8, MECP2, RCC1L, ETF1, NSRP1, MRTO4, RAD52, GRPEL1, PSMC3, SNX7,
ERO1A, ARL3, TMED1, MRTFB, RERE, ZNF70, MPC1, THEMIS2, DCTN4, HRAS, PPM1G, YKT6, AOC1, DYNC2H1, FGF22, ZNF512, INTS3, NOBOX, ERBIN, PABPN1, POLI, P2RY1, ELAC2, PROX2, RPS14,
TUBB2B, PKIA, JPH4, TMEM65, AGPAT3, HDAC2, PELP1, TLX1, CDKL5, CARF, MAP7D3, DNAJC5, HOOK3, ZNF584, UPK1A, PRDM13, METAP1, VPS72, COMT, MYEF2, MEOX1, PRDX1, CDAN1, ADAR, CREB5,
STX18, KLK6, COQ3, DUSP26, MAN1A1, ZFP42, HMOX1, RIN3, TSLIG3B, TMEM135, SPPL3, USP17L18, IFIT3, PRSS50, CARM1, IMPDH2, MALSU1, ZBTB32, MFSD8, AVPR1B, SPHKAP, RFX1, MTRFR, KLHL14, NDUFB5,
PAPOLB, H2AZ1, MYOC, MRPS31, LRIF1, HOXD3, FAN1, PURA, TIGD6, RNGTT, PATL2, TOMM6, DRG2, DPY30, ASRGL1, BRPF1, SEC31A, CMPK2, CLIC4, VIM, TRIM27, ARMC10, MYT1L, PML, MANBA,
ARNT2, TRIB1, HPS1, GLA, TOMM22, FTMT, PPP4R2, DHX36, NLRP1, SULF2, AKAP13, CAD, DIDO1, H1-6, TEKT5, ELOVL3, EHD3, PROM1, MICU3, GAPDHS, MELK, PRPF4, SPIRE1, DDAH2, BMF,
ALDH1L2, ME1, LPIN1, NMT2, ZNF35, SLC25A31, DFFA, PIK3CD, SFTPB, SOX15, BNIP3, ZNF334, RTN4IP1, UGGT1, RDH10, SEPTIN7, TINF2, BRD3, MUSTN1, ZNF416, ZNF24, VAMP4, AP5S1, CHP1, ISG20,
TXN2, EMG1, PI4KB, TCERG1, UBE3C, ANKRD11, LST1, PAQR3, MYL10, VWF, POLR2F, SCN5A, ZNF615, RBMY1E, GCGR, TCEAL1, UGT1A9, RASGRP1, MSH6, CISD1, AAAS, ASH1L, GATA3, TOMM70, CSRNP2,
PDX1, ZNF582, BCO2, FAM20B, PPARA, HRNR, EXOSC8, EXOG, GON4L, ZNF140, HOXC4, TOB2, VPS41, AQP11, TOX2, SYNPO2L, CREB3L4, ASCC3, SLC39A13, ANKRD6, ZNF507, ZNF420, KMT2D, PKIG, YPEL1,
CCT4, MRPS26, HEXIM1, EGLN2, FURIN, S100A12, PRX, HES1, MDM2, KDM6B, RAB6B, ACSM2B, PRR13, PIF1, THBS2, TREM2, STX2, GPR107, CCT7, RAD9A, KDM1B, CCNT2, STAG2, OXA1L, EIF4A1,
TMEM43, ZNF277, HRK, MUS81, COX20, MSI1, CHD5, TUBB6, CEP83, MICALL1, ZNF383, RANBP1, HP1BP3, UBE2G2, NFYC, SMC1A, RMDN3, CMTR2, TUBB3, AMT, STAU2, GLYAT, MAPK14, EBF3, EBF4,
APOC2, BTBD3, NEUROD4, ITGA1, NIF3L1, ZNF630, MPDU1, ATP10A, ZNF229, VASN, FBXW7, CYP51A1, MORC2, TCF7, TFAP2D, NAA10, STK24, NFYB, ZNF648, RNASEL, ZFP90, ABCA7, NR1I3, ZNF688, DGAT2,
OCRL, TIMM9, ZNF497, ZNF628, ZNF547, PPP1R1B, SKP2, DAOA, NUDT16, ELOF1, TRIM39, PRKACA, GPNMB, MEF2D, NKX2-5, MT1F, SSPN, MTRF1L, EFCAB6, FOXS1, RPA4, OAS1, SESN3, AIFM2, TMEM100,
UBQLN1, ATL1, HERC2, NXN, TMCO1, ADIRF, SCAND1, MISP, ALX4, SLC30A9, NSG1, GTPBP8, ISOC2, STX5, GABPA, ARSG, PIK3R2, UQCC2, RINT1, MAGEA11, TLR9, PDILT, RNF130, RSAD2, CBY1,
RAF1, ZNF681, PPP2R5C, HRG, RAD21L1, LDHD, YTHDC2, NOC2L, CHEK1, LRRC41, ZFP1, RAPGEF2, ZNF396, NUP37, PRPF6, SAMD9, ZFP36, ANXA1, MCM6, CYP7A1, TCF19, DHFR2, STX12, EDC4, KANSL3,
PARP3, YIPF5, CHGA, FAM209A, ZNF680, CFAP91, SNTG1, PAK1, ZFP14, KMT2B, QKI, LMBRD1, ZNF607, ZXDA, HADHB, BTF3, CEBPA, DPF2, ZNF19, SRPK1, NCAPG2, RBM3, ZWINT, RBM7, NLK,
LMX1B, CASP3, MARCHF5, EVI5, PSMG1, NAF1, HEXB, KCNIP4, NCBP1, STX6, SMG6, CRYGD, CIPC, PAX7, PDCD5, ELOVL4, UGT1A10, GARIN4, SSR2, PDK3, EXD3, ZNF451, ITGA2, PRDM6, MPHOSPH8,
NFIA, GEMIN7, GPSM1, RAB11FIP5, RMDN1, CADM1, ADORA3, SIX3, PELO, LOC102724334, PLAAT3, MSH4, OSBP, UCK2, MTMR2, CABYR, POLR2K, GOLGA3, CLIC1, DDX46, ABCD4, WWTR1, AP2B1, ZNF710, ORC2,
TRAP1, ID2, TMED3, XIAP, CYTH4, MTHFD1L, ZNF580, NPEPPS, SRC, CHAC1, DRAM1, METTL1, AVPR2, ISL1, LAT, HDAC6, ZNF329, COL8A1, RASSF9, ERP27, TBX20, NSMCE1, GPAT4, PURB, SNX9,
TRAPPC4, VSX2, PPP2R5D, SLFN11, SYNE2, NDUFAF8, ITGA8, THBS1, TBL2, LACTB2, ACOT2, RREB1, HSPA9, MRPS25, EGR3, ELOA3DP, ZFYVE21, MARCHF3, TANGO2, PSMC4, SUCLA2, SNAP23, LIG1, STAT5B, UNC13B,
RGS20, ARID4B, TXN, RAB27A, TMEM33, ZNF653, BRDT, INPP5K, ATXN1L, DPYSL3, DDX5, RARS2, CDC73, POU2F1, TGIF2LX, RBMY1B, RNF19B, BLOC1S5, ZMYND11, ZC3H3, ZFAND2A, ZNF512B, EARS2, ANKRD17, ZNF777,
KATNIP, EIF2D, TNK2, FGD1, CALU, ZBTB4, MDH2, ADAM12, FGD2, STMN4, NMNAT2, TIMM13, NOVA1, HSPB8, TYRP1, LEUTX, CENPA, ZMYM1, ZBTB21, ACSS2, SNX2, ATP2B1, EBAG9, REEP4, IRF9,
ANKRD49, RNF126, ZDHHC11, SNAP91, PRRX2, SRD5A3, SDAD1, RAB20, PLA2G15, EME2, GOT1, AKAP8L, TNFAIP1, ZRANB2, TOP2B, BRCC3, CHAMP1, NR1D2, CIDEC, CDH1, GALNT6, GLUL, SLIRP, FERMT2, HK1
